Structure: Daaap
Species: Caenorhabditis elegans
Database: Alliance of Genome Resources curated wild-type expression
Description: Embryonic cell of pedigree Daaap.
Identifier: WBbt:0005874
Parent terms: is a body wall muscle cell from D lineage; is a embryonic cell; is a DLL muscle

Genes expressed here (4):
- fkh-2 (Forkhead box protein fkh-2): (Nematoda Life Stage, in situ reporter) PMID:11044397
- hlh-1 (Myoblast determination protein 1 homolog): (Nematoda Life Stage, RNA in situ) PMID:7607073
- pes-1 (Forkhead box protein pes-1): (Nematoda Life Stage, in situ reporter) PMID:8162851
- pha-1 (F-box domain-containing protein;FTH domain-containing protein): (Nematoda Life Stage, in situ reporter) PMID:7607088
